Organism: Homo sapiens
Source: miEAA, miRTarBase mature

microRNAs (1):
- hsa-miR-335-5p

microRNA set: PYGM
